Structure: ABplapapp
Species: Caenorhabditis elegans
Database: Alliance of Genome Resources curated wild-type expression
Description: embryonic cell
Identifier: WBbt:0006413
Parent terms: is a embryonic cell

Genes expressed here (4):
- egl-18 (Putative transcription factor egl-18): (Nematoda Life Stage, in situ reporter) PMID:11532911
- elt-6 (Transcription factor elt-6): (Nematoda Life Stage, in situ reporter) PMID:11532911
- hlh-2 (Helix-loop-helix protein hlh-2): (Nematoda Life Stage, immunohistochemistry) PMID:9187144
- ten-1 (EGF-like domain-containing protein;Teneurin-1;Tox-GHH domain-containing protein): (Nematoda Life Stage, in situ reporter) PMID:15936327
